multivesicular body
Caenorhabditis elegans, Gene Ontology annotations

A type of endosome in which regions of the limiting endosomal membrane invaginate to form internal vesicles; membrane proteins that enter the internal vesicles are sequestered from the cytoplasm.

Identifier: GO:0005771
Synonyms: multivesicular endosome; MVB; MVE
Parent terms: is a late endosome
Child terms with annotated genes: multivesicular body membrane (1)
Aspect: cellular component
Evidence codes: IBA biological aspect of ancestor; IDA direct assay

Genes annotated directly (2):
- alx-1 (Apoptosis-linked gene 2-interacting protein X 1): located in, IDA PMID:17997305
- vha-5 (V-type proton ATPase 116 kDa subunit a 2): located in, IDA PMID:16785323

Genes annotated directly: is active in, IBA (9):
R12C12.5, did-2, vps-60, vps-20, vps-24, vps-2, C01A2.4, chmp-7, vps-32.1
